Compound: ML-7
Species: Homo sapiens
Database: Probes & Drugs

Targets (15):
- NFKB1 (nuclear factor kappa B subunit 1): biochemical pActivity 5.65
- NPSR1 (neuropeptide S receptor 1): biochemical pActivity 4.9
- CYP2D6 (cytochrome P450 family 2 subfamily D member 6 (gene/pseudogene)): biochemical pActivity 5.0
- TP53 (tumor protein p53): biochemical pActivity 4.9
- CYP1A2 (cytochrome P450 family 1 subfamily A member 2): biochemical pActivity 5.0
- CYP3A4 (cytochrome P450 family 3 subfamily A member 4): biochemical pActivity 4.9
- GMNN (geminin DNA replication inhibitor): biochemical pActivity 5.2
- ROCK1 (Rho associated coiled-coil containing protein kinase 1): biochemical pActivity 4.42
- MYLK (myosin light chain kinase): biochemical pActivity 6.52
- RORC (RAR related orphan receptor C): biochemical pActivity 4.85
- TSHR (thyroid stimulating hormone receptor): biochemical pActivity 5.3
- LEF: biochemical pActivity 5.5
- CYP2C19 (cytochrome P450 family 2 subfamily C member 19): biochemical pActivity 4.9
- LMNA (lamin A/C): biochemical pActivity 4.45
- MTOR (mechanistic target of rapamycin kinase): cellular pActivity 4.66
